interleukin-6 binding (GO:0019981)
Mus musculus, miEAA, GO Annotations indirect mature

microRNAs (10):
mmu-miR-1199-5p, mmu-miR-155-5p, mmu-miR-149-5p, mmu-miR-301b-3p, mmu-miR-425-5p, mmu-miR-24-3p, mmu-miR-142a-3p, mmu-miR-1896, mmu-miR-130a-3p, mmu-miR-1934-5p
